# SEC13

Organism: Homo sapiens
Source: miEAA, miRTarBase mature

microRNAs (3):
hsa-miR-652-3p, hsa-miR-505-3p, hsa-miR-99a-5p
